UDP-glucose 4,6-dehydratase activity
Rattus norvegicus, Gene Ontology annotations

Catalysis of the reaction: UDP-D-glucose = H2O + UDP-4-dehydro-6-deoxy-D-glucose.

Identifier: GO:0050377
Parent terms: is a hydro-lyase activity
Aspect: molecular function
Evidence codes: IEA electronic annotation; ISO sequence orthology

Genes annotated directly (1):
- Tgds (TDP-glucose 4,6-dehydratase): enables, IEA; ISO
